# spermidine transmembrane transporter activity (GO:0015606)

Organism: Mus musculus
Source: miEAA, GO Annotations indirect mature

microRNAs (2):
mmu-miR-129-5p, mmu-miR-694
